Attention deficit disorder with hyperactivity
Rattus norvegicus, miEAA, MNDR mature

microRNAs (1):
- rno-let-7d-5p
